Transcription factor: FANCD2 (FA complementation group D2) (part 1 of 2)
Species: Homo sapiens
Database: TFLink, small- and large-scale evidence

Targets (5155):
AACS AADAT AAMP AANAT AARS1 AARSD1 AASDHPPT AATF ABAT ABCA10 ABCA2 ABCA3 ABCA4 ABCA5 ABCA6 ABCB1 ABCB10 ABCB7 ABCC1 ABCC10 ABCC12 ABCC2 ABCC3 ABCC9 ABCG4
ABHD17C ABHD18 ABHD3 ABI2 ABLIM2 ABR ABRACL ABTB1 ACAA1 ACACA ACAD11 ACAD8 ACADM ACAP1 ACAP2 ACAP3 ACAT2 ACBD5 ACBD6 ACBD7 ACD ACE ACIN1 ACKR2 ACLY
ACO1 ACOT13 ACOT9 ACOX1 ACOX2 ACOX3 ACP6 ACSBG1 ACSBG2 ACSF3 ACSL3 ACSL4 ACSM3 ACSS2 ACSS3 ACTB ACTG1 ACTN1 ACTN2 ACTN3 ACTN4 ACTR10 ACTR1A ACTR1B ACTR3B
ACTR6 ACTR8 ACVR1B ACVR2B ACVRL1 ADA ADA2 ADAD1 ADAM10 ADAM12 ADAM15 ADAM22 ADAM7 ADAM8 ADAMDEC1 ADAMTS1 ADAMTS18 ADAMTS19 ADAMTS4 ADAMTSL1 ADAP2 ADAR ADAT2 ADAT3 ADCK1
ADCK2 ADCY2 ADCY3 ADCY4 ADCY9 ADD1 ADD3 ADGRA3 ADGRB3 ADGRF1 ADGRG1 ADGRG4 ADGRG6 ADGRL1 ADGRL2 ADGRL3 ADH4 ADH5 ADH7 ADHFE1 ADI1 ADIPOR2 ADM ADNP ADORA1
ADORA2A ADRA1D ADSL ADTRP AEBP1 AFAP1 AFF1 AFF4 AFG1L AFP AGAP1 AGAP2 AGAP3 AGBL1 AGBL3 AGFG1 AGK AGL AGO2 AGPAT1 AGPAT3 AGPAT4 AGRN AGTR2 AHCYL1
AHI1 AIF1L AIFM1 AIFM2 AIMP1 AIP AIRE AJAP1 AJUBA AK2 AK4 AK5 AK9 AKAP1 AKAP11 AKAP12 AKAP13 AKAP3 AKAP7 AKAP9 AKIRIN2 AKNA AKR1C3 AKR1C4 AKT1
AKT2 AKT3 AKTIP ALAS1 ALDH1A2 ALDH1L1 ALDH6A1 ALDH7A1 ALDH9A1 ALDOA ALG13 ALG14 ALG3 ALG5 ALG6 ALG9 ALKAL1 ALKBH2 ALKBH5 ALKBH6 ALLC ALMS1 ALOX15 ALOX5AP ALOXE3
ALPK1 ALS2 ALS2CL ALYREF AMBRA1 AMFR AMHR2 AMOT AMOTL2 AMPD2 ANAPC15 ANAPC16 ANAPC2 ANAPC5 ANAPC7 ANG ANGEL1 ANGEL2 ANGPTL1 ANGPTL3 ANK1 ANK2 ANK3 ANKAR ANKFN1
ANKFY1 ANKH ANKHD1 ANKHD1-EIF4EBP3 ANKRD12 ANKRD13A ANKRD13C ANKRD13C-DT ANKRD13D ANKRD16 ANKRD18A ANKRD27 ANKRD28 ANKRD29 ANKRD34C ANKRD36B ANKRD42 ANKRD46 ANKRD52 ANKRD54 ANKRD6 ANKRD7 ANKRD9 ANKS1B ANKS3
ANKUB1 ANLN ANO10 ANO8 ANP32A ANPEP ANTKMT ANXA10 ANXA11 ANXA13 ANXA4 ANXA5 ANXA7 ANXA9 AOC1 AOPEP AOX1 AP1B1 AP1G2 AP1M1 AP3B1 AP3B2 AP3S2 AP4M1 APAF1
APBA3 APBB2 APC APC2 APEX2 APLF APLP1 APOBEC3A APOBEC3G APOBEC4 APOL3 APPL1 APPL2 AQP7 AQR ARAF ARC ARF1 ARFGAP2 ARFGEF3 ARFIP1 ARFIP2 ARG2 ARHGAP1 ARHGAP15
ARHGAP22 ARHGAP25 ARHGAP26 ARHGAP27 ARHGAP36 ARHGAP39 ARHGAP4 ARHGAP44 ARHGAP6 ARHGEF10L ARHGEF11 ARHGEF12 ARHGEF19 ARHGEF25 ARHGEF28 ARHGEF33 ARHGEF39 ARHGEF4 ARID1A ARID3B ARID4B ARIH1 ARIH2 ARL13A ARL14
ARL14EP ARL5B ARL6IP6 ARMC2 ARMC3 ARMC5 ARMC8 ARMCX2 ARMCX5 ARMH1 ARMH3 ARNT ARNT2 ARPC1A ARPC2 ARPC3 ARPIN ARPIN-AP3S2 ARPP21 ARRB1 ARRDC3 ARSG ARSK ART1 ARTN
ARV1 ARVCF ASAH1 ASAP1 ASB3 ASCC1 ASCC2 ASH2L ASIC1 ASPH ASPM ASPSCR1 ASRGL1 ASS1 ASTE1 ASXL1 ASZ1 ATAD1 ATAD2B ATAD5 ATE1 ATF2 ATF3 ATF7IP2 ATG3
ATG4C ATG7 ATIC ATMIN ATOX1 ATP11B ATP11C ATP13A2 ATP1A1 ATP1A2 ATP1B2 ATP1B3 ATP2A1 ATP2B3 ATP2C1 ATP5F1B ATP5MC1 ATP5ME ATP5MK ATP5PD ATP5PO ATP6AP1L ATP6V0A1 ATP6V0D2 ATP6V1B1
ATP6V1H ATP7B ATP8B3 ATP9B ATPAF2 ATPSCKMT ATRAID ATRNL1 ATRX ATXN1 ATXN10 ATXN2 ATXN2L ATXN7L2 ATXN7L3 ATXN7L3B AURKAIP1 AUTS2 AXDND1 AXL AZI2 AZIN1 AZIN2 B3GALNT1 B3GALT4
B3GNT3 B3GNT5 B3GNT9 B4GALNT1 B4GALT3 BABAM2 BAG2 BAG3 BAG5 BAIAP2 BAIAP3 BAMBI BANP BAP18 BAZ1A BAZ2A BAZ2B BBC3 BBS1 BBS4 BBS5 BBX BCAM BCAP29 BCAR3
BCAS3 BCAT2 BCL10 BCL2L12 BCL2L13 BCL3 BCL9 BCLAF1 BCO2 BCR BDH1 BECN1 BECN2 BEGAIN BEST2 BEST3 BFAR BFSP1 BHLHE40 BICD1 BICDL1 BICDL2 BICRA BIN1 BIRC3
BLM BLOC1S1 BLOC1S2 BLTP1 BLTP2 BMAL1 BMERB1 BMI1 BMP15 BMP7 BMPR1B BMPR2 BNIPL BOC BOD1 BORA BPGM BPHL BPI BPIFB4 BPIFC BPTF BRCA1 BRD10 BRD2
BRD3 BRD8 BRD9 BRF1 BRI3BP BRINP3 BRIP1 BRME1 BRMS1 BRMS1L BRPF3 BRSK1 BRWD1 BSDC1 BST1 BST2 BTBD1 BTBD6 BTBD7 BTD BTK BTN2A2 BTNL8 BTNL9 BTRC
BUB3 BUD13 BZW1 C10orf67 C10orf90 C11orf96 C12orf60 C14orf39 C14orf93 C15orf61 C16orf95 C17orf100 C17orf107 C17orf75 C18orf21 C19orf12 C19orf44 C19orf47 C19orf48P C1orf105 C1orf21 C1orf35 C1orf52 C1orf74 C1QL3
C1QL4 C1QTNF1 C1QTNF12 C1QTNF6 C1R C2 C20orf204 C21orf58 C22orf46P C2CD2 C2CD3 C2orf42 C2orf72 C2orf92 C3 C3AR1 C3orf52 C3orf70 C5orf15 C5orf22 C5orf24 C5orf47 C5orf63 C6 C6orf118
C6orf132 C6orf136 C6orf89 C8G C8orf44 C8orf82 C9orf40 C9orf78 C9orf85 CAB39 CABIN1 CABYR CACFD1 CACHD1 CACNA1A CACNA1C CACNA1F CACNA2D4 CACNB1 CACNB3 CACYBP CADM1 CADPS CADPS2 CALB2
CALCB CALCOCO1 CALCOCO2 CALD1 CALHM3 CALHM4 CALHM5 CALM1 CALM2 CALM3 CALR3 CALY CAMK2B CAMK2G CAMP CAMSAP3 CAMTA2 CAND2 CANX CAP1 CAP2 CAPG CAPN1 CAPN12 CAPN2
CAPN8 CAPNS1 CAPRIN1 CAPZA2 CARD11 CARHSP1 CARINH CARNMT1 CARS2 CASD1 CASK CASP2 CAST CAT CATSPERB CATSPERD CATSPERE CAV1 CBFA2T2 CBFA2T3 CBLIF CBLN1 CBLN3 CBR3 CBX1
CBX3 CBX7 CC2D1A CCAR1 CCAR2 CCDC102B CCDC110 CCDC12 CCDC126 CCDC13 CCDC134 CCDC137 CCDC14 CCDC146 CCDC158 CCDC163 CCDC167 CCDC171 CCDC178 CCDC180 CCDC181 CCDC183 CCDC184 CCDC185 CCDC186
CCDC191 CCDC196 CCDC197 CCDC28A CCDC28B CCDC30 CCDC33 CCDC40 CCDC47 CCDC57 CCDC71L CCDC74A CCDC77 CCDC78 CCDC80 CCDC81 CCDC85C CCDC88A CCDC88B CCDC88C CCDC9 CCDC90B CCL24 CCNA2 CCNB1IP1
CCNF CCNG2 CCNT2 CCNYL1 CCP110 CCR10 CCR5 CCR7 CCS CCSAP CCT2 CCT3 CCT4 CCT5 CD109 CD200R1L CD276 CD2AP CD33 CD34 CD4 CD44 CD46 CD47 CD55
CD79B CD80 CD81 CD82 CDC14A CDC25A CDC27 CDC37 CDC42BPA CDC42EP1 CDC42EP5 CDC50B CDC5L CDCA3 CDCA7 CDH10 CDH17 CDH18 CDH24 CDH3 CDH8 CDHR5 CDIN1 CDIPT CDK10
CDK13 CDK14 CDK17 CDK18 CDK2AP2 CDK3 CDK4 CDK5RAP1 CDK6 CDKAL1 CDKL1 CDKL2 CDKL5 CDKN1A CDKN1B CDKN2D CDNF CDO1 CDR2 CEACAM1 CEACAM16 CEBPE CEBPG CELA2B CELF2
CELF4 CEMIP2 CENATAC CEND1 CENPA CENPE CENPI CENPK CENPN CENPP CENPV CENPW CENPX CEP170 CEP250 CEP290 CEP295 CEP350 CEP57L1 CEP63 CEP70 CEP78 CEP95 CEPT1 CERS5
CERT1 CES4A CETN2 CFAP119 CFAP126 CFAP20DC CFAP221 CFAP276 CFAP298 CFAP418 CFAP44 CFAP69 CFAP70 CFAP91 CFAP99 CFH CFTR CGGBP1 CGREF1 CH25H CHAC2 CHADL CHAF1A CHAF1B CHCHD10
CHCHD3 CHCHD6 CHCT1 CHD1 CHD2 CHD4 CHD6 CHD7 CHEK2 CHERP CHFR CHGA CHGB CHI3L2 CHIT1 CHKA CHKB CHKB-CPT1B CHL1 CHMP4A CHPF2 CHPT1 CHRDL1 CHRDL2 CHRM1
CHRM3 CHRNA5 CHRNA9 CHRNB1 CHRNG CHST15 CHUK CIB1 CIBAR1 CIC CIDEB CIMAP2 CINP CIRBP CIROZ CIT CITED1 CITED2 CIZ1 CKAP5 CKMT2 CKS1B CLASP1 CLASP2 CLCA2
CLCN1 CLCN3 CLCN7 CLDN12 CLDN18 CLDN3 CLDN5 CLDND2 CLEC10A CLEC12B CLEC2D CLEC4D CLEC4M CLEC9A CLIC2 CLIC5 CLIP3 CLIP4 CLK1 CLK2 CLK3 CLK4 CLNS1A CLPTM1 CLPX
CLRN1 CLRN3 CLSTN3 CLTC CLTCL1 CLUL1 CLVS1 CLVS2 CMAS CMC2 CMC4 CMTM7 CNBP CNGA3 CNIH3 CNKSR3 CNN2 CNNM1 CNOT12 CNOT2 CNOT4 CNOT9 CNP CNTD1 CNTLN
CNTN5 CNTN6 CNTNAP1 CNTNAP2 COA3 COA4 COA8 COBLL1 COCH COG1 COG2 COG4 COG6 COG7 COL11A1 COL12A1 COL13A1 COL14A1 COL17A1 COL18A1 COL1A2 COL20A1 COL24A1 COL28A1 COL4A5
COL5A3 COL8A1 COL9A1 COLEC11 COLGALT1 COLGALT2 COMMD2 COMMD3 COMMD3-BMI1 COMMD4 COMMD6 COMMD9 COPA COPG1 COPS6 COPS7B COPS8 COPS9 COPZ1 COPZ2 COQ10B COQ8B CORO1A CORO1C CORO7
COX16 COX20 COX4I1 COX4I2 COX5B COX6B1 COXFA4 CPA1 CPA5 CPB2 CPEB1 CPEB2 CPED1 CPN2 CPNE2 CPOX CPQ CPSF1 CPT1A CPT1B CPT1C CPT2 CR1L CR2 CRACD
CRACR2A CRADD CREB1 CREBBP CRELD2 CREM CRHBP CRIM1 CRIP2 CRLF2 CRLS1 CROT CRTAC1 CRTC3 CRYBB2 CRYBG1 CRYBG3 CRYGN CRYGS CRYM CRYZ CRYZL1 CS CSAD CSDE1
CSK CSN1S1 CSNK1D CSNK1E CSNK1G3 CSNK2A1 CSNK2A2IP CSPG5 CSRNP2 CST11 CT55 CTBP1 CTBP2 CTBS CTC1 CTDSP1 CTHRC1 CTNNA1 CTNNA2 CTNNA3 CTNNBL1 CTNS CTPS2 CTSE CTSS
CTTN CTTNBP2 CTXN1 CTXN3 CTXND1 CUBN CUEDC1 CUL3 CUL4A CUL4B CUL7 CUTA CWC27 CWF19L1 CXCR4 CXXC4 CXXC5 CYB5A CYB5D2 CYB5R2 CYB5R5 CYBC1 CYBRD1 CYC1 CYFIP1
CYFIP2 CYLC1 CYLD CYP17A1 CYP1A1 CYP1B1 CYP26A1 CYP27A1 CYP2A13 CYP2E1 CYP2J2 CYP2S1 CYP39A1 CYP3A7 CYP4F11 CYP4F8 CYREN CYRIB CYSTM1 CZIB D2HGDH DAAM2 DAB1 DAB2IP DAD1
DAGLB DAP DAP3 DAZAP1 DAZAP2 DBI DCAF1 DCAF10 DCAF12 DCAF13 DCAF15 DCAF4 DCAF5 DCAF8 DCAKD DCST2 DCT DCTN1 DCTN2 DCTN4 DCTN5 DCTPP1 DCXR DDAH2 DDB1
DDB2 DDHD1 DDIAS DDIT3 DDIT4 DDR2 DDX1 DDX11 DDX17 DDX18 DDX19A DDX31 DDX41 DDX46 DDX47 DDX49 DDX5 DDX50 DDX52 DDX56 DDX6 DEAF1 DEF6 DEFB126 DEGS2
DENND10 DENND1B DENND1C DENND2C DENND2D DENND3 DENND4B DENND4C DENND5A DENND6A DEPDC5 DEPP1 DERA DERL2 DERL3 DESI1 DESI2 DGAT2 DGKA DGKH DGKI DGKZ DGLUCY DHDDS DHODH
DHPS DHRS3 DHRS4 DHRS7B DHRS7C DHTKD1 DHX15 DHX30 DHX32 DHX38 DHX40 DHX57 DHX58 DHX8 DHX9 DIAPH1 DIO2 DIP2B DIPK2A DIS3 DIS3L2 DISC1 DIXDC1 DLEC1 DLG2
DLG4 DLG5 DLGAP1 DLGAP4 DLST DLX1 DLX3 DLX4 DMAC2 DMC1 DMD DMKN DMP1 DMRTA1 DMRTC2 DMTF1 DMTN DMXL1 DNAAF11 DNAAF19 DNAAF2 DNAAF6 DNAAF8 DNAAF9 DNAH1
DNAH11 DNAH14 DNAH17 DNAH2 DNAH9 DNAI4 DNAJB12 DNAJB14 DNAJB4 DNAJB5 DNAJB6 DNAJB7 DNAJB9 DNAJC10 DNAJC11 DNAJC12 DNAJC13 DNAJC2 DNAJC21 DNAJC24 DNAJC27 DNAJC5B DNAJC6 DNAJC7 DNASE1
DNASE1L1 DND1 DNHD1 DNM1 DNM1L DNMT1 DNTTIP2 DOC2A DOCK4 DOCK5 DOCK7 DOLPP1 DONSON DOP1A DPF2 DPH1 DPH2 DPM1 DPP10 DPP3 DPP6 DPP8 DPP9 DPT DPYS
DPYSL5 DRC3 DRC8 DRD4 DRG2 DROSHA DSCC1 DSG1 DSG2 DSG4 DST DSTYK DTL DTNA DTNB DTNBP1 DTX3 DUS2 DUS3L DUSP10 DUSP13B DUSP18 DUSP19 DUSP22 DUSP23
DVL2 DYDC2 DYM DYNC1H1 DYNC1I2 DYNC1LI2 DYNC2H1 DYNC2I1 DYRK1A DYRK1B DYRK2 DZANK1 DZIP1 DZIP3 E2F4 E2F6 E2F8 E4F1 EBF4 EBI3 EBLN1 ECE1 ECE2 ECEL1 ECH1
ECSIT ECT2 EDARADD EDC3 EDEM1 EDEM3 EDRF1 EEF1A2 EEF1AKMT4 EEF1AKMT4-ECE2 EEF1D EEF2K EEFSEC EEPD1 EFCAB10 EFCAB14 EFCAB3 EFCAB5 EFCAB7 EFCC1 EFHB EFHC1 EFHD1 EFNA1 EFR3B
EFTUD2 EGFR EGR1 EGR2 EHBP1 EHF EHMT1 EID3 EIF1B EIF2A EIF2AK4 EIF2B3 EIF2B5 EIF3D EIF3E EIF3F EIF3H EIF3M EIF4A1 EIF4A2 EIF4A3 EIF4E EIF4E2 EIF4EBP3 EIF4G1
EIF4G3 EIF5B EIPR1 ELAC2 ELAPOR1 ELAVL1 ELF1 ELF2 ELF4 ELK4 ELL ELMO1 ELMOD2 ELOC ELOVL1 ELP6 EMB EMCN EME1 EME2 EML6 EMP1 EMP3 EMSY EMX2
ENAH ENDOV ENG ENGASE ENKD1 ENKUR ENO2 ENO3 ENOPH1 ENOX2 ENPP3 ENSA ENTPD5 ENTREP1 ENTREP3 ENY2 EOGT EP300 EP400 EPB41 EPB41L1 EPB41L2 EPC1 EPC2 EPCAM
EPHA4 EPHB2 EPHB3 EPHB4 EPHX2 EPM2A EPN1 EPN2 EPN3 EPO EPS15 EPS8L1 EPS8L2 EPS8L3 ERAP2 ERBB2 ERBIN ERC1 ERCC6 ERCC6L2 ERF ERGIC1 ERH ERI3 ERICH6B
ERMAP ERMN ERN1 ERN2 ERO1A ESD ESPN ESRRB ESRRG ESYT1 ETF1 ETFDH ETNK2 ETNPPL ETV4 ETV6 EVA1C EVI5 EVL EVPL EXD3 EXO1 EXOC3L2 EXOC4 EXOC5
EXOC6 EXOC8 EXOSC10 EXOSC2 EXOSC4 EXOSC8 EXT1 EXTL1 EXTL3 EYA1 EYA2 EYA3 EYA4 EYS EZH2 EZR F12 FA2H FAAP20 FABP5 FADS3 FAH FAIM FAIM2 FAM107A
FAM107B FAM114A2 FAM120AOS FAM135A FAM13A FAM13B FAM13C FAM149A FAM151B FAM156A FAM171B FAM174A FAM177A1 FAM177B FAM178B FAM182B FAM184A FAM187A FAM193A FAM193B FAM199X FAM20A FAM20C FAM222A FAM227A
FAM234A FAM50A FAM91A1 FANCC FANCG FANCI FANCM FANK1 FARP1 FARP2 FASN FASTKD4 FAT1 FAT4 FAU FBH1 FBLIM1 FBLN1 FBLN7 FBRSL1 FBXL12 FBXL15 FBXL19 FBXL3 FBXL7
FBXO10 FBXO16 FBXO22 FBXO24 FBXO28 FBXO31 FBXO34 FBXO44 FBXO46 FBXO5 FBXO7 FBXO9 FBXW11 FBXW4 FBXW5 FBXW7 FBXW8 FCGR3A FCN3 FCRL3 FCRL6 FDCSP FDPS FDX1 FEM1B
FEZ1 FEZ2 FGD3 FGD4 FGD5 FGF1 FGF13 FGFBP2 FGFR1OP2 FGFR2 FGFR3 FGFR4 FGGY FGL1 FHAD1 FHIT FHL1 FHOD3 FIBP FIGLA FILIP1L FIZ1 FKBP15 FKBP1A FKBP1B
FKBP2 FKBP3 FKBP4 FKBP7 FKBP8 FKBPL FKSG49 FLACC1 FLII FLJ20019 FLNA FLNB FLNC FLRT2 FLVCR1 FLVCR2 FLYWCH1 FMC1 FMN1 FMNL1 FMNL2 FMNL3 FMO2 FMO3 FMO4
FN1 FNBP1L FNBP4 FNDC3B FNDC5 FNIP2 FNTB FOCAD FOLR3 FOSL2 FOXJ1 FOXK2 FOXL1 FOXL2NB FOXN2 FOXO4 FOXP1 FOXP2 FOXQ1 FPGS FREM2 FRMD3 FRMD4A FRMD4B FRMD6
FRMD8 FRMPD2 FRS3 FRYL FRZB FSAF1 FSBP FSD2 FSIP1 FSIP2 FSTL3 FTH1 FTSJ1 FUBP3 FURIN FUT7 FUZ FXN FXR1 FXYD6 FXYD7 FYB2 FYCO1 FYN FYRD1
FZD3 FZD4 FZR1 G3BP1 GAB1 GABARAP GABARAPL2 GABRA1 GABRE GAD1 GADD45A GADL1 GAK GAL GAL3ST1 GALE GALK1 GALK2 GALM GALNS GALNT1 GALNT10 GALNT11 GALNT2 GALNT5
GALNT6 GALNT7 GAN GANC GARIN1B GARNL3 GARRE1 GARS1 GART GAS2L3 GAS7 GATA3 GATAD1 GATAD2A GBA2 GBE1 GBP3 GCC2 GCFC2 GCG GCGR GCK GCLC GCM1 GCN1
GCNT2 GCSAM GDAP1 GDAP2 GDF2 GDF5 GDF7 GDI2 GDPD1 GDPD4 GDPD5 GEM GEMIN5 GFAP GFER GFM1 GFPT1 GFPT2 GFRA4 GGA1 GGA3 GGH GGPS1 GIGYF2 GIMAP5
GINS2 GIPC2 GIT1 GIT2 GJA5 GJB2 GK5 GKN1 GLA GLB1L GLB1L3 GLI3 GLIS1 GLMN GLOD5 GLRX2 GLRX3 GLUD1 GLUL GLYAT GLYCTK GLYR1 GMFB GMFG GNA12
GNA13 GNAI2 GNAO1 GNB1 GNL2 GNPAT GNPNAT1 GOLGA5 GOLGA7 GOLGA8B GOLM2 GOLPH3 GON4L GON7 GOPC GORASP1 GOSR1 GP6 GPA33 GPAA1 GPAT3 GPAT4 GPATCH4 GPBP1 GPBP1L1
GPC1 GPER1 GPHB5 GPHN GPN3 GPNMB GPR107 GPR158 GPR160 GPR161 GPR162 GPR176 GPR183 GPR22 GPR55 GPR63 GPR75 GPR88 GPRC5C GPRC6A GPRIN3 GPSM1 GPT GRAMD1A GRAMD1B
GRAMD1C GRAMD2A GRAMD2B GRAMD4 GREB1 GREB1L GRHPR GRIN2A GRINA GRIP1 GRK6 GRM1 GRM3 GRM8 GRN GRP GRSF1 GSAP GSE1 GSG1 GSK3A GSN GSTA4 GSTM2 GSTO2
GSTP1 GSTZ1 GTF2A1L GTF2F1 GTF2H4 GTF3C1 GTF3C2 GTPBP10 GTPBP3 GTPBP4 GUCA1A GUCD1 GXYLT1 GZF1 GZMM H1-1 H1-2 H2AC11 H2BC12 H2BW1 H3-3A H6PD HABP2 HABP4 HACD1
HACD2 HACD3 HACE1 HACL1 HACL2 HADH HAO2 HAPLN1 HAPLN2 HARS1 HARS2 HAUS4 HAUS6 HAUS7 HAVCR1 HAVCR2 HAX1 HBS1L HCFC1R1 HCLS1 HCN3 HCRTR1 HDAC1 HDAC10 HDAC11
HDAC4 HDAC8 HDAC9 HDGFL1 HDHD5 HDIP1 HDLBP HEATR1 HEATR3 HEATR6 HECA HECTD1 HECTD4 HEG1 HELLS HELZ HENMT1 HERC4 HERC5 HERC6 HES2 HEXB HEXD HEY2 HFE
HGD HGFAC HGS HHIPL2 HIBADH HIBCH HID1 HIF1A HIF3A HIKESHI HINFP HIPK1 HIPK3 HIRIP3 HIVEP1 HIVEP2 HJV HK2 HK3 HLA-DRB1 HLA-F HLF HLX HMBOX1 HMBS
HMCN1 HMCN2 HMGA1 HMGB1 HMGCLL1 HMGCR HMGXB3 HMX3 HNF1A HNRNPA0 HNRNPA1 HNRNPDL HNRNPF HNRNPH1 HNRNPH2 HNRNPL HNRNPLL HNRNPM HNRNPR HNRNPU HNRNPUL1 HOMER1 HOOK2 HORMAD1 HOXA13
HOXA5 HOXB3 HOXB4 HOXC10 HOXC12 HOXC4 HOXD11 HOXD8 HP HP1BP3 HPCA HPCAL1 HPS3 HPS4 HPX HRG HS1BP3 HS3ST3B1 HS3ST5 HS6ST2 HSD17B12 HSD17B3 HSD17B4 HSD3B1 HSDL1
HSP90B1 HSPA12A HSPA14 HSPA1A HSPA1B HSPA4 HSPA6 HSPA8 HTATIP2 HTR3A HTR3B HTR3D HTRA3 HUNK HYOU1 IAH1 ICA1 ICA1L ICAM3 ID2 IDH1 IDH3A IDH3B IDH3G IER2
IFFO2 IFI44L IFIT1B IFIT3 IFIT5 IFNA1 IFNAR1 IFNAR2 IFRD1 IFRD2 IFT122 IFT172 IFT25 IFT38 IFT43 IFT56 IFT80 IFT81 IGF1R IGF2R IGFBP2 IGFBP3 IGFBPL1 IGFL4 IGIP
IGKV2D-40 IGLV1-36 IGLV3-21 IGLV5-52 IGSF3 IKBIP IKBKE IL10RB IL16 IL17RC IL1R2 IL20 IL23R IL25 IL2RB IL31RA IL34 IL38 IL4I1 IL6 IL6ST IL7 ILF3 IMMP2L IMMT
INAFM1 INAVA INF2 ING1 ING4 ING5 INHBE INKA2 INO80C INO80E INPP1 INPP4A INPP4B INPP5K INS INS-IGF2 INSC INSIG2 INSYN2B INTS1 INTS10 INTS11 INTS12 INTS13 INTS14
INTS2 INTS3 INTS6 INTS6L INTS7 INTS8 IPCEF1 IPO11 IPO13 IPO9 IQCH IQGAP2 IQGAP3 IQUB IREB2 IRF2BP2 IRF8 IRX3 ISG20 ISLR ISLR2 ISM2 ITCH ITFG1 ITFG2
ITGA2B ITGA7 ITGAL ITGB1 ITGB3 ITGB3BP ITGB5 ITGB6 ITIH1 ITIH3 ITIH6 ITPR1 ITPR3 ITPRID2 ITSN1 IVD IVNS1ABP IZUMO3 JADE1 JAG1 JAK1 JAKMIP1 JAM2 JAM3 JKAMP
JMJD1C JMJD4 JOSD1 JPH3 JPT1 JTB JUP KALRN KANSL1 KANSL2 KANSL3 KARS1 KAT14 KAT2A KAT5 KAT6A KATNAL1 KATNAL2 KATNB1 KBTBD2 KBTBD3 KBTBD6 KCMF1 KCNA3 KCNA4
KCNA7 KCNAB1 KCNAB2 KCND2 KCNH1 KCNH4 KCNH6 KCNH7 KCNIP1 KCNJ15 KCNK1 KCNK18 KCNMA1 KCNN4 KCNQ1 KCNQ2 KCNQ3 KCNQ5 KCNS1 KCNT2 KCTD1 KCTD10 KCTD13 KCTD15 KCTD19
KCTD2 KCTD6 KDELR2 KDELR3 KDM2A KDM3A KDM3B KDM4A KDM4C KDM5A KDM5B KDM6A KDM6B KDM8 KEAP1 KERA KHDC4 KHDRBS3 KIAA0319 KIAA0319L KIAA0753 KIAA1143 KIAA1217 KIAA1755 KIF14
KIF15 KIF18B KIF1A KIF1C KIF20A KIF21A KIF23 KIF25 KIF26B KIF2C KIF3C KIF6 KIFBP KIFC2 KIZ KLC4 KLF7 KLHDC4 KLHDC8A KLHL10 KLHL11 KLHL12 KLHL13 KLHL2 KLHL21
KLHL23 KLHL27 KLHL3 KLHL32 KLRC1 KLRD1 KLRF1 KLRG2 KMT2C KMT2D KMT2E KMT5A KMT5B KNL1 KNTC1 KPNB1 KRABD1 KRI1 KRIT1 KRR1 KRT10 KRT14 KRT34 KRT36 KRT5
KRT77 KRT8 KRT85 KRT86 KRTAP1-4 KRTAP10-7 KRTAP12-2 KRTAP19-4 KRTAP23-1 KRTAP4-6 KRTAP6-1 KRTAP8-1 KSR1 KYAT1 L1CAM L3MBTL3 LACC1 LAMA3 LAMA4 LAMB1 LAMC1 LAMTOR1 LAMTOR2 LAMTOR3 LAMTOR5
LANCL2 LAP3 LARGE1 LARGE2 LARP1B LARP4B LARP7 LATS2 LBHD1 LBX1 LCN6 LCN9 LDAH LDB1 LDB2 LDLR LEFTY1 LEFTY2 LEKR1 LEMD1 LEMD2 LEPR LEPROT LGALS7 LGALS8
LGI4 LGMN LGR6 LHB LHFPL2 LHPP LHX2 LHX6 LIAT1 LIG1 LILRB1 LIMA1 LIMK2 LIMS1 LIMS2 LIN37 LIN52 LIN54 LIN7C LIN9 LINC02961 LINGO1 LINGO2 LINS1 LIPA
LLGL2 LLPH LMAN2L LMBR1 LMBR1L LMF1 LMO1 LMO3 LMO7 LMO7DN LMOD1 LMTK1 LNPK LNX1 LOC100509620 LPCAT3 LPGAT1 LPO LPP LRAT LRCOL1 LRFN3 LRGUK LRIG3 LRMDA
LRP1 LRP2 LRP3 LRP5 LRP5L LRP6 LRP8 LRRC14 LRRC28 LRRC37A3 LRRC39 LRRC45 LRRC46 LRRC49 LRRC4C LRRC7 LRRC70 LRRC74A LRRC75A LRRC75B LRRC8B LRRC9 LRRFIP1 LRRFIP2 LRRIQ3
LRRK1 LRRK2 LRRN2 LRSAM1 LSAMP LSM5 LSMEM2 LSP1 LST1 LTB LTB4R2 LTBP1 LTBP3 LTBP4 LTN1 LTV1 LUC7L2 LUC7L3 LUM LY6K LY9 LYG2 LYPD4 LYPD6B LYPLA1
LYRM2 LYRM4 LYSMD4 LYST LYZL2 LYZL4 LZTFL1 LZTS2 M6PR MACF1 MACROH2A1 MAD2L1BP MAEA MAFF MAFK MAGEB18 MAGEB3 MAGEB4 MAGEE1 MAGI1 MAGI2 MAGIX MAIP1 MAK MALSU1
MALT1 MAML2 MAN2B1 MAN2C1 MANBAL MANEAL MAP10 MAP1LC3B MAP1LC3B2 MAP2K1 MAP2K2 MAP2K5 MAP3K10 MAP3K11 MAP3K14 MAP3K19 MAP3K20 MAP3K21 MAP3K3 MAP3K4 MAP3K6 MAP3K7CL MAP4K1 MAP4K3 MAP4K4
MAP6 MAPDA MAPK1 MAPK10 MAPK12 MAPK3 MAPK6 MAPK8IP3 MAPKAP1 MAPKAPK5 MAPRE3 MARCHF10 MARCHF3 MARCHF7 MARCKSL1 MARF1 MARK1 MARVELD1 MASP2 MAT1A MATK MBD1 MBD2 MBD3 MBD5
MBD6 MBIP MBNL1 MBNL3 MBOAT2 MCC MCFD2 MCM10 MCM4 MCM8 MCM9 MCMDC2 MCOLN3 MCRS1 MCUR1 MDFI MDH2 MDK ME3 MEAF6 MEAK7 MECOM MECP2 MECR MED10
MED12 MED13 MED13L MED14 MED16 MED31 MEDAG MEF2C MEF2D MEGF10 MEIOB MEIS1 MEMO1 MEPCE MERTK METAP1 METAP2 METRNL METTL1 METTL21A METTL23 METTL25 METTL2A METTL5 METTL6
METTL8 MFAP3 MFAP5 MFF MFGE8 MFHAS1 MFSD6 MFSD6L MFSD8 MGAM MGARP MGAT1 MGAT3 MGLL MGMT MGST3 MIB1 MIB2 MICAL2 MICAL3 MICALL2 MICB MID2 MIDEAS MIEF1
MIEF2 MIER1 MIER2 MIGA2 MINDY3 MIP MIR9-1HG MIS12 MIS18BP1 MISFA MISO1 MIXL1 MKRN1 MLEC MLLT1 MLLT3 MLST8 MLXIPL MMAB MMACHC MMP15 MMP17 MMP2 MMP21 MMP3
